presynaptic cytoskeletal matrix assembled at active zones
Homo sapiens, Harmonizome dataset GO Cellular Component Annotations

The specialized cytoskeletal matrix assembled at the active zones of the presynaptic nerve terminal. The cytoskeletal matrix is a proteinaceous structure involved in organizing synaptic events such as immobilisation or translocation of synaptic vesicles, and assembling active zone components. The cytomatrix protein exclusively assembled at active zones, is thought to form a molecular scaffold that organizes neurotransmitter release sites. (Gene Ontology, GO_0048788)

Link: http://amigo.geneontology.org/amigo/term/GO:0048788
Set type: cellular component
Association: gene-cellular component associations from curated gene annotations
Measurement: association by literature curation

Genes (2):
BSN, PCLO
